# nucleus (GO:0005634)

Organism: Arabidopsis thaliana
Source: miEAA, GO Annotations indirect mature

microRNAs (28):
- ath-miR156a-5p
- ath-miR156d-5p
- ath-miR156f-5p
- ath-miR157a-5p
- ath-miR159a
- ath-miR160a-5p
- ath-miR160b
- ath-miR160c-5p
- ath-miR163
- ath-miR164a
- ath-miR164b-5p
- ath-miR167a-5p
- ath-miR167b
- ath-miR169a-5p
- ath-miR172b-3p
- ath-miR172c
- ath-miR172d-3p
- ath-miR173-5p
- ath-miR396a-5p
- ath-miR396b-5p
- ath-miR398a-3p
- ath-miR398b-3p
- ath-miR398c-3p
- ath-miR402
- ath-miR775
- ath-miR781a
- ath-miR822-5p
- ath-miR844-5p
